Organism: Homo sapiens
Source: Harmonizome dataset PFOCR Pathway Figure Associations 2023
Set type: pathway

Genes (10):
- ATM (ATM serine/threonine kinase)
- ATR (ATR checkpoint kinase)
- BAX (BCL2 associated X, apoptosis regulator)
- BRCA1 (BRCA1 DNA repair associated)
- CDC25A (cell division cycle 25A)
- CDC25C (cell division cycle 25C)
- CDK1 (cyclin dependent kinase 1)
- CDK2 (cyclin dependent kinase 2)
- E2F1 (E2F transcription factor 1)
- PML (PML nuclear body scaffold)

Gene list: PMC3132181__F2
Analysis of Individual Molecular Events of DNA Damage Response by Flow and Image Assisted Cytometry (Pathway Figure Optical Character Recognition, )
Study: PMC3132181
Link: https://pfocr.wikipathways.org/figures/PMC3132181__F2.html
